Noonan Syndrome
Homo sapiens, Harmonizome dataset DisGeNET Gene-Disease Associations

OMIM mapping confirmed by DO. [SN]. (Human Disease Ontology, DOID_3490)

Link: https://www.disgenet.org/browser/0/1/0/C1834120
Set type: disease
Association: gene-disease associations curated from genetic association studies
Measurement: genetic association by data aggregation from genome-wide association and other genetic association studies

Genes (98):
A2ML1, ACP1, ACVR1, AMH, APAF1, ARAF, ARHGEF2, ATR, BANF1, BRAF, CBL, CBLL2, CCL3, CDAN1, CDC25C, CDC42, CEP63, CPAP, DSG4, DTX1, EIF4E, ELK1, EPHA2, EPHB2, FHL1,
GH1, GRIN1, GRIN2B, HRAS, IFNA1, IFNA13, IFNAR2, IFNB1, IGF1, IGFBP3, IL10, IL15, IL6, IRF3, KAT6B, KRAS, LZTR1, MAP2K1, MAP2K2, MAP2K7, MAPK1, MAPK3, MAPK7, MED18, MPZL1,
MRAS, MTG1, MUL1, MVD, MYC, NCK2, NF1, NOTCH1, NRAS, PDGFRB, PLAAT4, PPP1CB, PRKN, PTEN, PTPN1, PTPN11, PTPRT, PTPRU, RAF1, RASA1, RASA2, RASGRF1, REG1A, RIT1, RNASE1,
RNASE3, RPL6, RPS6KA3, RRAS, RRAS2, SGSM3, SHOC2, SHOX, SLC25A3, SLC2A4RG, SOS1, SOS2, SPDYA, SPRED1, STAT3, STAT5A, STAT5B, TNF, TSC1, USF1, XYLT2, ZHX2, ZNF462
